Organism: Mus musculus
Source: miEAA, miRWalk GO mature

microRNAs (11):
- mmu-miR-122-5p
- mmu-miR-124-3p
- mmu-miR-136-5p
- mmu-miR-15a-5p
- mmu-miR-17-5p
- mmu-miR-297a-5p
- mmu-miR-301b-3p
- mmu-miR-324-3p
- mmu-miR-340-5p
- mmu-miR-7b-5p
- mmu-miR-9-5p

microRNA set: GO0010820 positive regulation of t cell chemotaxis
